Organism: Homo sapiens
Source: Orphanet rare diseases and associated genes

Associated genes (1):
- HBB (hemoglobin subunit beta): disease-causing germline mutation(s), PMID:20301551

Disease: Sickle cell S-D Punjab disease
A rare, genetic hemoglobinopathy characterized by all the characteristics of sickle cell anemia (SCA). Clinical course is similar to SCA, including acute episodes of pain, splenic infarction and splenic sequestration crisis, vaso-occlusive crisis, acute chest syndrome, ischemic brain injury, osteomyelitis and avascular bone necrosis. The genotype is characterized by an HbS allele in combination with the HbD variant, beta121Glu>Gln.
Identifier: ORPHA:251370
Parent terms: is a Sickle cell disease due to hemoglobin S and a non-S/non-C hemoglobin variant
